Organism: Aspergillus nidulans FGSC A4
Source: Gene Ontology annotations
Aspect: biological process
Evidence codes: IEA electronic annotation

Genes annotated directly (1):
- htz1 (histone H2AZ): involved in, IEA

GO term: CENP-A eviction from euchromatin
A chromatin remodeling process in which CENP-A is removed from euchromatin regions to prevent neocentromere formation.
Identifier: GO:0140898
Parent terms: is a chromatin remodeling
